Organism: Homo sapiens
Source: Harmonizome
Statements describing functions of genes distilled from biomedical publications

FLT1, KDR, VEGFA (dalcmp)
CCR5, CD8A, HLA-A, IL15, RHOH, TSPAN7 (cd8alphaalpha)
ABCB4, CXCL8, FN1, POR, RTN3 (hap)
CASP3, CD22, FN1, ORM1, PTPRC, ST6GAL1 (alpha26linked)
BCL2L1, MCL1 (gsisinvolves)
CCR1, CCR5 (hcmvencoded)
CD5, IL9, MME (cd5negative)
IL6, PDGFRB, STAT3 (cminduced)
FBXW7, PRNP (betaform)
BRCA2, CCND1 (brca2linked)
TNFRSF10A, TNFRSF10B, TNFSF10 (trailsensitive)
SRPK1, SRSF1 (adaptable)
FUS, PFN1, PRMT1, SOD1 (alslinked)
CD34, KIT, PDGFRA (immunophenotyping)
FOXP2, NSF (multiplemarker)
MIR132, PTGS2 (ampresponsive)
NEK4, RGS14 (asters)
BAX, CYP1A1, FOXP3 (ccancer)
HHEX, NR1H4 (hexhex)
DPP4, GAL3ST4, GCNT1, SI (core2)
HMOX1, NQO1 (nrf2binding)
PROCR, THBD (tapi)
FBXO5, SKP2 (eoffect)
MMP9, PLAU (morphiceptin)
CXADR, GNRH1, INS, NPY, TP53, TWF1 (firstorder)
HDAC3, IL16, SKP2 (proil16)
CRP, IL6 (interquartile)
CSK, SRC (constancy)
AURKB, HASPIN (complexcpc)
CUL1, CUL3, TAL1 (cullinbased)

Collection: GeneRIF Biological Term Annotations
